Organism: Homo sapiens
Source: Harmonizome dataset ENCODE Transcription Factor Targets (part 3 of 3)
Set type: transcription factor
Association: target gene-transcription factor associations by binding of transcription factor near transcription start site of gene
Measurement: transcription factor DNA-binding by ChIP-seq

Genes, continued:
RABL3 RAC1 RAC2 RAC3 RACGAP1 RACK1 RAD1 RAD17 RAD18 RAD21L1 RAD23A RAD23B RAD51AP1 RAD51AP2 RAD51D RAD52 RAD54L RAD9A RAF1 RAI1 RALA RALB RALGAPA2 RALGDS RALGPS1
RALY RAN RANBP1 RANBP2 RANBP9 RANGAP1 RANGRF RAP1B RAP2A RAP2B RAP2C RAPGEF2 RAPGEF3 RAPH1 RARA RARB RARS1 RARS2 RASA2 RASA3 RASA4 RASA4CP RASAL2 RASGRF1 RASGRF2
RASGRP1 RASGRP3 RASSF2 RASSF3 RASSF4 RASSF5 RASSF6 RASSF8 RAVER1 RB1 RB1CC1 RBAK RBAK-RBAKDN RBBP7 RBBP8 RBCK1 RBFA RBKS RBL1 RBL2 RBM10 RBM12B RBM12B-AS1 RBM14 RBM14-RBM4
RBM15 RBM15B RBM18 RBM22 RBM23 RBM25 RBM27 RBM28 RBM34 RBM38 RBM39 RBM4 RBM42 RBM45 RBM47 RBM48 RBM4B RBM5 RBM6 RBM8A RBMS1 RBMS3 RBMX RBMXL1 RBP5
RBPJ RBSN RBX1 RCAN1 RCC1 RCC2 RCCD1 RCE1 RCN2 RCOR1 RCOR2 RCOR3 RDH10 RDH11 RDH13 RDH5 REC8 RECQL RECQL4 REEP5 REEP6 REL RELA RELB RELCH
RELL1 RELL2 RELT REM1 REM2 RENBP REPIN1 REPS2 RESF1 RETREG2 RETREG3 RETSAT REV3L REXO1L1P REXO1L2P REXO2 REXO4 RFC2 RFC3 RFESD RFT1 RFTN1 RFWD3 RFX1 RFX2
RFX3 RFXANK RGL1 RGL2 RGMB RGPD1 RGPD5 RGPD6 RGPD8 RGS1 RGS16 RGS2 RGS4 RGS5 RGS9BP RHBDD1 RHBDD3 RHBDL1 RHCG RHEB RHEX RHOA RHOB RHOBTB3 RHOF
RHOJ RHOQ RHOT1 RHOT2 RHOU RHPN1 RHPN1-AS1 RHPN2 RIBC1 RIC1 RIC8A RIC8B RICTOR RIF1 RIGI RIIAD1 RILP RILPL1 RIMBP3 RIMBP3B RIMBP3C RIMOC1 RIN1 RIN3 RING1
RIOK1 RIOK3 RIOX1 RIPK2 RIPK4 RIPOR3 RIT1 RITA1 RLN1 RLN2 RMDN1 RMDN3 RMI1 RMI2 RMND1 RMND5A RMND5B RMRP RNASE4 RNASE7 RNASEH1 RNASEH2C RNASEL RNASET2 RND1
RND3 RNF10 RNF103 RNF103-CHMP3 RNF11 RNF112 RNF113A RNF114 RNF115 RNF121 RNF122 RNF123 RNF13 RNF135 RNF138 RNF139 RNF141 RNF144B RNF151 RNF166 RNF167 RNF168 RNF170 RNF182 RNF185
RNF187 RNF19A RNF19B RNF20 RNF208 RNF213 RNF24 RNF31 RNF34 RNF38 RNF4 RNF41 RNF44 RNF5P1 RNF6 RNF7 RNFT1 RNFT2 RNGTT RNH1 RNPC3 RNPEP RNPS1 RNU11 RNU12
RNU4ATAC RNY5 RO60 ROBO4 ROCK1 ROGDI ROM1 ROMO1 ROPN1L RORA RORB RP1L1 RP9 RPA1 RPA2 RPE RPF2 RPGRIP1L RPH3AL RPIA RPL10 RPL10A RPL11 RPL12 RPL13
RPL13A RPL13AP20 RPL13AP5 RPL15 RPL18 RPL18A RPL19 RPL21 RPL21P28 RPL21P44 RPL22 RPL23 RPL23AP53 RPL23AP7 RPL24 RPL26 RPL26L1 RPL27 RPL28 RPL29 RPL3 RPL30 RPL31 RPL32 RPL34
RPL35 RPL35A RPL36 RPL36AL RPL38 RPL39 RPL39L RPL4 RPL41 RPL5 RPL7 RPL7L1 RPL8 RPLP0 RPLP1 RPLP2 RPN2 RPP25 RPP25L RPPH1 RPRD2 RPS11 RPS12 RPS14 RPS15
RPS15A RPS16 RPS17 RPS19 RPS19BP1 RPS2 RPS20 RPS21 RPS23 RPS24 RPS26 RPS27 RPS27L RPS28 RPS29 RPS3A RPS4X RPS5 RPS6 RPS6KA3 RPS6KA5 RPS6KB1 RPS6KB2 RPS6KC1 RPS7
RPS9 RPSA RPSAP52 RPUSD1 RPUSD3 RRAGA RRAGB RRAGC RRAS RRBP1 RREB1 RRM1 RRM2 RRM2B RRN3 RRN3P1 RRN3P2 RRN3P3 RRP1 RRP15 RRP36 RRP7BP RRP8 RSAD1 RSBN1
RSBN1L RSF1 RSPH1 RSPH3 RSPH4A RSPRY1 RSRC2 RSRP1 RSU1 RTEL1 RTEL1-TNFRSF6B RTKN RTL3 RTL6 RTL8B RTL9 RTN3 RTN4 RTN4IP1 RTN4RL1 RTP3 RTRAF RTTN RUBCNL RUFY1
RUFY3 RUFY4 RUMY1 RUMY2 RUMY4 RUNDC3B RUNX1 RUNX1T1 RUNX3 RUSC1 RUSC1-AS1 RUSC2 RUSF1 RUVBL1 RUVBL2 RWDD1 RWDD2A RWDD4 RYBP S100A10 S100A13 S100A2 S100A3 S100A5 S100PBP
S1PR4 SAA1 SAA2 SAA2-SAA4 SAAL1 SACK1D SACK1E SACK1G SACM1L SACS SALL1 SALL4 SAMD1 SAMD10 SAMD11 SAMD4A SAMD4B SAMD8 SAMD9L SAMHD1 SAMM50 SAMTOR SANBR SAP130 SAP30L
SAPCD2 SAR1B SARAF SARNP SARS1 SARS2 SART1 SASH3 SAT1 SAT2 SAV1 SAXO2 SAXO6 SAYSD1 SBDS SBDSP1 SC5D SCAF1 SCAF11 SCAF8 SCAI SCAMP1 SCAMP2 SCAMP3 SCAMP4
SCAMP5 SCAND1 SCAND2P SCARA5 SCARNA13 SCARNA16 SCARNA17 SCARNA2 SCARNA27 SCFD1 SCG2 SCGB1C1 SCIMP SCLT1 SCLY SCML1 SCN1B SCN5A SCN8A SCN9A SCNM1 SCO1 SCO2 SCOC SCRIB
SCRN1 SCRN2 SCRN3 SCRT2 SCT SCYL2 SCYL3 SDAD1 SDC1 SDC2 SDC4 SDCCAG8 SDE2 SDF2 SDHA SDHAF1 SDHAF2 SDHAF3 SDHAP1 SDHAP2 SDHC SDR39U1 SDSL SEC11C SEC13
SEC14L1 SEC14L2 SEC14L5 SEC16A SEC22A SEC23A SEC23B SEC24A SEC24D SEC31A SEC61B SEC62 SEC63 SECISBP2 SECISBP2L SEH1L SEL1L SELENBP1 SELENOH SELENOI SELENOK SELENOO SELENOT SELENOW SELPLG
SEMA3A SEMA3B SEMA3C SEMA3G SEMA4B SEMA4F SEMA6A SEMA7A SENP1 SENP5 SENP7 SEPHS1 SEPHS2 SEPT5-GP1BB SEPTIN1 SEPTIN10 SEPTIN11 SEPTIN14P20 SEPTIN2 SEPTIN7 SEPTIN7P2 SEPTIN7P9 SEPTIN9 SERBP1 SERF2-C15ORF63
SERGEF SERHL SERHL2 SERINC3 SERINC4 SERP1 SERPINA3 SERPINA6 SERPINB8 SERPINE1 SERPINF2 SERPINH1 SERPINI1 SERTAD1 SERTAD2 SERTAD3 SERTAD4 SERTAD4-AS1 SESN2 SESN3 SETBP1 SETD1A SETD1B SETD2 SETD3
SETD5 SETD6 SETD7 SETD9 SETDB1 SETDB2 SETX SEZ6L2 SF1 SF3A1 SF3B1 SF3B3 SF3B4 SF3B6 SFI1 SFMBT2 SFPQ SFR1 SFRP1 SFSWAP SFT2D1 SFT2D3 SFTPB SFTPC SFXN2
SFXN3 SFXN5 SGCD SGF29 SGK3 SGMS1 SGO2 SGPP1 SGSH SGSM1 SGSM3 SGTA SH2B1 SH2D2A SH2D3C SH2D4A SH2D4B SH2D5 SH2D7 SH3BGR SH3BGRL3 SH3BP5 SH3BP5L SH3D19 SH3GL1
SH3PXD2A SH3RF1 SH3TC1 SH3TC2 SHANK3 SHARPIN SHBG SHC1 SHC3 SHC4 SHCBP1 SHF SHISA7 SHISAL1 SHKBP1 SHLD1 SHLD2 SHOC2 SHOX2 SHPK SHROOM1 SHTN1 SIAH2 SIDT2 SIGLEC14
SIGLEC5 SIK1 SIK3 SIL1 SIM1 SIN3A SIN3B SINHCAF SIPA1 SIPA1L3 SIRAL2 SIRT1 SIRT2 SIRT3 SIRT4 SIRT5 SIRT6 SIRT7 SIVA1 SIX1 SIX2 SIX3 SIX4 SIX5 SIX6
SKA1 SKA2 SKI SKIC3 SKIDA1 SKIL SKP1 SKP2 SLAIN1 SLAIN2 SLAMF1 SLAMF7 SLAMF8 SLC10A3 SLC10A7 SLC12A4 SLC12A6 SLC12A8 SLC15A3 SLC15A4 SLC16A1 SLC16A2 SLC16A3 SLC16A6 SLC17A9
SLC19A1 SLC19A2 SLC1A5 SLC20A1 SLC20A2 SLC22A20P SLC22A24 SLC22A4 SLC25A1 SLC25A10 SLC25A11 SLC25A16 SLC25A19 SLC25A20 SLC25A21 SLC25A22 SLC25A25 SLC25A26 SLC25A27 SLC25A28 SLC25A3 SLC25A30 SLC25A32 SLC25A33 SLC25A36
SLC25A37 SLC25A38 SLC25A39 SLC25A40 SLC25A42 SLC25A44 SLC25A45 SLC25A46 SLC25A5 SLC25A5-AS1 SLC25A51 SLC25A6 SLC26A11 SLC26A2 SLC26A6 SLC26A8 SLC27A1 SLC27A5 SLC29A2 SLC2A1 SLC2A13 SLC2A2 SLC2A4RG SLC2A5 SLC2A8
SLC30A1 SLC30A5 SLC30A6 SLC30A7 SLC30A9 SLC31A2 SLC33A1 SLC33A2 SLC34A3 SLC35A1 SLC35A2 SLC35A3 SLC35A4 SLC35A5 SLC35B1 SLC35B2 SLC35B4 SLC35D1 SLC35D4 SLC35E1 SLC35E2A SLC35E2B SLC35E3 SLC35E4 SLC35F2
SLC35F5 SLC35F6 SLC35G1 SLC35G2 SLC36A1 SLC37A3 SLC38A10 SLC38A12 SLC38A2 SLC38A9 SLC39A1 SLC39A10 SLC39A11 SLC39A13 SLC39A3 SLC39A6 SLC39A8 SLC39A9 SLC3A2 SLC41A1 SLC41A2 SLC44A1 SLC45A2 SLC46A3 SLC47A1
SLC49A3 SLC4A11 SLC4A1AP SLC4A2 SLC4A8 SLC50A1 SLC52A2 SLC5A6 SLC60A2 SLC61A1 SLC66A2 SLC6A2 SLC6A4 SLC6A9 SLC71A1 SLC71A2 SLC71A3P SLC75A1 SLC7A11 SLC7A5 SLC7A5P1 SLC7A5P2 SLC7A6 SLC7A6OS SLC9A1
SLC9A3-OT1 SLC9A6 SLC9A7 SLC9A8 SLC9A9 SLC9B1 SLC9C2 SLC9D1 SLCO3A1 SLEAR SLF2 SLFN13 SLFN5 SLFNL1 SLIRP-OT1 SLIT2 SLIT3 SLITRK3 SLITRK6 SLMAP SLTM SLX1A SLX1A-SULT1A3 SLX1B SLX1B-SULT1A4
SLX4IP SLX9 SMA4 SMAD1 SMAD2 SMAD3 SMAD4 SMAD5 SMAD6 SMAD7 SMAD9 SMAP2 SMARCA2 SMARCA4 SMARCAD1 SMARCAL1 SMARCC1 SMARCC2 SMARCD1 SMARCD2 SMC1A SMC3 SMC4 SMC6 SMDT1
SMG1 SMG6 SMG7 SMG7-AS1 SMG8 SMG9 SMIM12 SMIM13 SMIM14 SMIM20 SMIM26 SMIM29 SMIM5 SMN1 SMN2 SMNDC1 SMOC1 SMPD1 SMPD4 SMTN SMU1 SMURF1 SMURF2 SMYD1 SMYD4
SNAI1 SNAI2 SNAP23 SNAP25 SNAP29 SNAP47 SNAPC1 SNAPC2 SNAPC4 SNAPC5 SNAR-A1 SNAR-A10 SNAR-A11 SNAR-A12 SNAR-A13 SNAR-A14 SNAR-A2 SNAR-A3 SNAR-A4 SNAR-A5 SNAR-A6 SNAR-A7 SNAR-A8 SNAR-A9 SNAR-B1
SNAR-B2 SNAR-C1 SNAR-C2 SNAR-C3 SNAR-C4 SNAR-C5 SNAR-D SNAR-E SNAR-G1 SNAR-G2 SNCB SND1 SNHG1 SNHG10 SNHG11 SNHG12 SNHG15 SNHG20 SNHG29 SNHG3 SNHG32 SNHG4 SNHG5 SNHG6 SNHG7
SNHG8 SNHG9 SNORA10 SNORA13 SNORA14B SNORA15 SNORA16A SNORA17A SNORA17B SNORA21 SNORA22 SNORA24 SNORA26 SNORA36B SNORA36C SNORA37 SNORA3A SNORA3B SNORA44 SNORA48 SNORA50C SNORA52 SNORA57 SNORA6 SNORA61
SNORA64 SNORA67 SNORA68 SNORA70 SNORA71D SNORA71E SNORA78 SNORA7A SNORA80B SNORA84 SNORA9 SNORD101 SNORD103A SNORD103B SNORD103C SNORD104 SNORD105 SNORD110 SNORD12 SNORD124 SNORD12B SNORD12C SNORD16 SNORD18A SNORD1A
SNORD1B SNORD1C SNORD2 SNORD22 SNORD25 SNORD26 SNORD27 SNORD28 SNORD29 SNORD31 SNORD32A SNORD33 SNORD34 SNORD35A SNORD35B SNORD36A SNORD36C SNORD37 SNORD42A SNORD43 SNORD44 SNORD47 SNORD48 SNORD49A SNORD49B
SNORD4B SNORD50A SNORD50B SNORD54 SNORD56B SNORD57 SNORD58C SNORD59A SNORD60 SNORD61 SNORD65 SNORD68 SNORD70 SNORD74 SNORD75 SNORD76 SNORD77 SNORD80 SNORD81 SNORD83B SNORD87 SNORD95 SNORD96A SNORD96B SNORD99
SNRNP200 SNRNP25 SNRNP27 SNRNP35 SNRNP70 SNRPA SNRPA1 SNRPB SNRPC SNRPD1 SNRPD3 SNRPN SNTB2 SNUPN SNW1 SNX1 SNX11 SNX13 SNX14 SNX15 SNX16 SNX17 SNX18 SNX19 SNX2
SNX21 SNX22 SNX24 SNX25 SNX27 SNX29P2 SNX3 SNX32 SNX33 SNX4 SNX5 SOAT2 SOCS1 SOCS2 SOCS3 SOCS4 SOCS5 SOCS7 SOD2 SOD3 SON SORBS3 SORL1 SORT1 SOS1
SOS2 SOWAHC SOX11 SOX12 SOX2 SOX4 SOX9 SP1 SP100 SP2 SP3 SP4 SPACDR SPAG4 SPAG5 SPAG5-AS1 SPAG7 SPAG9 SPARC SPAST SPATA12 SPATA13 SPATA17 SPATA2 SPATA2L
SPATA32 SPATA4 SPATC1L SPATS2 SPATS2L SPC24 SPCS2 SPCS3 SPDYA SPDYE1 SPDYE3 SPDYE5 SPDYE6 SPDYE8 SPECC1 SPECC1L SPEF1 SPEM1 SPEN SPEN-AS1 SPG21 SPHK1 SPHK2 SPIB SPIN4
SPMIP2 SPMIP3 SPMIP5 SPN SPNS1 SPOCD1 SPON2 SPOP SPPL2A SPPL2B SPPL3 SPRED1 SPRED2 SPRING1 SPRN SPRTN SPRY1 SPRY2 SPRY4 SPRYD3 SPRYD4 SPRYD7 SPSB1 SPSB2 SPSB3
SPTBN4 SPTLC2 SPTSSA SPTY2D1 SPX SQLE SQOR SQSTM1 SRA1 SRBD1 SRCAP SRD5A3 SREBF1 SREBF2 SREK1 SREK1IP1 SRF SRFBP1 SRGAP1 SRGAP2B SRGAP3 SRM SRP14 SRP19 SRP54
SRP68 SRP9 SRPRA SRPX2 SRR SRRM1 SRRM2 SRRM3 SRRT SRSF1 SRSF10 SRSF11 SRSF2 SRSF3 SRSF4 SRSF5 SRSF6 SRSF7 SRSF8 SRSF9 SRXN1 SS18 SSBP1 SSBP2 SSBP3
SSC5D SSH1 SSH2 SSH3 SSNA1 SSPOP SSR2 SSR3 SSR4 SSR4P1 SSTR2 SSUH2 SSX1 ST20 ST20-AS1 ST20-MTHFS ST3GAL1 ST3GAL2 ST3GAL3 ST3GAL4 ST3GAL5 ST6GAL2 ST6GALNAC2 ST6GALNAC3 ST6GALNAC5
ST6GALNAC6 ST7 ST7-AS1 ST7-OT4 ST7L ST8SIA4 STAC STAG1 STAG2 STAG3 STAG3L1 STAG3L2 STAG3L3 STAG3L4 STAM STAM2 STAMBP STAMBPL1 STARD10 STARD13 STARD3NL STARD4 STARD5 STARD7 STARD9
STAT1 STAT2 STAT3 STAT4 STAT6 STBD1 STEAP1 STEAP2 STEAP3 STIL STIM1 STIMATE STIMATE-MUSTN1 STING1 STIP1 STK11 STK11IP STK16 STK17A STK17B STK3 STK35 STK40 STKLD1 STMN3
STMP1 STOM STOML1 STOML2 STON1 STON1-GTF2A1L STOX2 STPG1 STPG3 STRA13 STRA6 STRADA STRAP STRN STRN3 STT3A STT3B STUB1 STX10 STX11 STX16 STX16-NPEPL1 STX18 STX1A STX2
STX3 STX4 STX5 STX7 STX8 STXBP4 STXBP5 STXBP5L STYX STYXL1 STYXL2 SUB1 SUCLA2 SUCO SUFU SUGCT SUGP1 SUGP2 SUGT1 SUGT1P1 SULT1E1 SULT2B1 SUMF2 SUMO1P3 SUMO3
SUN1 SUN2 SUOX SUPT16H SUPT20H SUPT3H SUPT4H1 SUPT5H SUPT6H SUPT7L SURF1 SURF2 SURF4 SURF6 SUSD6 SUV39H1 SUV39H2 SUZ12 SVEP1 SVIL SVOPL SWI5 SWSAP1 SWT1 SYCE2
SYCE3 SYCP2 SYDE1 SYDE2 SYF2 SYNC SYNCRIP SYNE4 SYNGAP1 SYNGR2 SYNGR3 SYNJ1 SYNM SYNPO SYNPO2 SYNRG SYP SYPL1 SYS1 SYS1-DBNDD2 SYT1 SYT6 SYTL2 SYTL3 SYVN1
SZRD1 SZT2 TAB1 TACC3 TACO1 TACR1 TACSTD2 TADA1 TADA2A TADA2B TADA3 TAF10 TAF12 TAF13 TAF1B TAF1D TAF2 TAF3 TAF4 TAF4B TAF5 TAF5L TAF6 TAF7 TAF8
TAF9 TAGAP TAGLN2 TAGLN3 TALDO1 TANC1 TANGO2 TANK TAOK1 TAOK2 TAOK3 TAPBPL TARBP1 TARBP2 TARDBP TARS1 TARS2 TARS3 TAS1R1 TAS1R3 TASOR TASOR2 TATDN2 TATDN3 TAX1BP1
TAX1BP3 TBC1D10A TBC1D10B TBC1D12 TBC1D13 TBC1D16 TBC1D17 TBC1D19 TBC1D2 TBC1D20 TBC1D22A TBC1D23 TBC1D24 TBC1D3 TBC1D32 TBC1D3B TBC1D3C TBC1D3F TBC1D3H TBC1D5 TBCB TBCC TBCCD1 TBCD TBCE
TBCK TBK1 TBL1X TBL1XR1 TBL2 TBP TBPL1 TBX18 TBX2 TBX3 TBX6 TCAF1 TCAF2 TCEA1 TCEAL1 TCEAL7 TCEAL8 TCEAL9 TCEANC TCEANC2 TCERG1 TCF12 TCF24 TCF25 TCF3
TCF7 TCF7L2 TCIRG1 TCN2 TCOF1 TCP1 TCP10L TCP11L1 TCTA TCTN1 TCTN3 TDG TDP1 TDP2 TDRD3 TDRKH TDRP TEAD1 TEAD4 TECPR2 TECR TEDC1 TEDC2 TEF TEFM
TEKT3 TEKT4P2 TEKTIP1 TEN1 TEN1-CDK3 TENT4A TENT4B TENT5A TENT5B TEP1 TEPSIN TERC TERF2 TERF2IP TES TESK2 TESMIN TET2 TEX10 TEX2 TEX21P TEX22 TFAP4 TFB2M TFCP2
TFDP1 TFE3 TFEB TFG TFPI2 TFPT TFRC TGFB1 TGFB2 TGFB3 TGFBR2 TGFBRAP1 TGIF2 TGIF2-RAB5IF TGS1 THAP1 THAP12 THAP2 THAP3 THAP4 THAP7 THAP7-AS1 THAP8 THAP9 THBS1
THBS2 THBS3 THEM4 THG1L THNSL1 THOC3 THOC5 THOC6 THRAP3 THSD1 THUMPD1 THUMPD2 THY1 TIAL1 TIAM1 TIAM2 TICAM2 TICRR TIFA TIGAR TIGD1 TIGD2 TIGD5 TIGD7 TIMCC
TIMELESS TIMM10 TIMM10B TIMM13 TIMM17B TIMM22 TIMM23 TIMM29 TIMM44 TIMM50 TIMM9 TIMMDC1 TIMP1 TINF2 TIPARP TIPARP-AS1 TIPE3 TIPRL TIRAP TJAP1 TJP1 TJP2 TK1 TKFC TKT
TLCD1 TLCD2 TLCD3A TLE1 TLE3 TLE4 TLE5 TLE6 TLL2 TLN1 TLNRD1 TLR6 TLX2 TLX3 TM2D1 TM2D2 TM2D3 TM4SF1 TM4SF4 TM7SF2 TM9SF1 TM9SF2 TM9SF3 TMA16 TMA7
TMBIM4 TMBIM6 TMC4 TMCC2 TMCO6 TMED1 TMED2 TMEM101 TMEM102 TMEM105 TMEM108 TMEM11 TMEM116 TMEM117 TMEM120A TMEM120B TMEM126B TMEM127 TMEM129 TMEM131 TMEM131L TMEM132A TMEM134 TMEM138 TMEM141
TMEM147 TMEM14B TMEM14C TMEM154 TMEM156 TMEM160 TMEM161A TMEM167A TMEM167B TMEM168 TMEM17 TMEM170A TMEM175 TMEM179B TMEM18 TMEM184A TMEM187 TMEM190 TMEM191A TMEM191B TMEM191C TMEM198 TMEM198B TMEM205 TMEM214
TMEM216 TMEM222 TMEM223 TMEM230 TMEM233 TMEM238 TMEM239 TMEM240 TMEM242 TMEM244 TMEM245 TMEM248 TMEM250 TMEM255A TMEM255B TMEM256 TMEM256-PLSCR3 TMEM259 TMEM263 TMEM267 TMEM268 TMEM277P TMEM38B TMEM39B TMEM41A
TMEM41B TMEM45A TMEM50A TMEM50B TMEM51 TMEM51-AS1 TMEM53 TMEM59 TMEM60 TMEM63B TMEM64 TMEM65 TMEM68 TMEM69 TMEM70 TMEM72-AS1 TMEM80 TMEM87B TMEM88 TMEM9 TMEM91 TMEM94 TMEM9B TMIGD1 TMOD1
TMOD3 TMPO TMPRSS11D TMSB10 TMSB4X TMT1A TMTC3 TMTC4 TMUB1 TMUB2 TMX2 TMX2-CTNND1 TMX4 TNC TNFAIP1 TNFAIP2 TNFAIP3 TNFRSF10B TNFRSF10C TNFRSF10D TNFRSF12A TNFRSF13B TNFRSF19 TNFRSF1A TNFRSF6B
TNFRSF9 TNFSF13B TNFSF14 TNFSF9 TNIK TNK2 TNKS TNKS2 TNNC1 TNPO1 TNRC18 TNRC6A TNRC6B TNS2 TNS3 TNS4 TOB1 TOB2 TOGARAM1 TOLLIP TOM1 TOM1L2 TOMM20 TOMM22 TOMM40
TOMM40L TOMM5 TOMM6 TOMM70 TONSL TOP2A TOP2B TOP3B TOP6BL TOPBP1 TOPORS TOR1A TOR1AIP1 TOR2A TOR3A TOR4A TOX4 TP53 TP53BP1 TP53BP2 TP53I3 TP53INP1 TP53INP2 TP53RK TP53TG1
TPBG TPCN1 TPD52L2 TPGS1 TPH2 TPI1 TPK1 TPM1 TPM2 TPM4 TPRA1 TPRG1L TPRKB TPRN TPST1 TPT1 TPTEP1 TRA2B TRABD2A TRADD TRAF2 TRAF3 TRAF3IP2-AS1 TRAF4 TRAF7
TRAFD1 TRAIP TRAM1 TRAM1L1 TRAPPC1 TRAPPC10 TRAPPC11 TRAPPC12 TRAPPC14 TRAPPC2L TRAPPC3 TRAPPC5 TRAPPC6A TRAPPC6B TRAPPC8 TRAPPC9 TRERF1 TREX1 TRIB1 TRIB2 TRIB3 TRIM11 TRIM13 TRIM2 TRIM24
TRIM25 TRIM28 TRIM3 TRIM32 TRIM33 TRIM34 TRIM35 TRIM4 TRIM41 TRIM45 TRIM46 TRIM47 TRIM5 TRIM50 TRIM52 TRIM55 TRIM56 TRIM59 TRIM6 TRIM6-TRIM34 TRIM62 TRIM65 TRIM7 TRIM73 TRIM74
TRIM8 TRIM9 TRIO TRIP10 TRIP11 TRIP12 TRIP4 TRIQK TRIR TRMT1 TRMT10A TRMT10C TRMT112 TRMT1L TRMT2A TRMT44 TRMT6 TRMT61B TRMU TRNAU1AP TRNP1 TRO TROAP TRPS1 TRPT1
TRPV2 TRPV3 TRUB1 TRUB2 TSACC TSC1 TSC2 TSC22D1 TSC22D2 TSC22D4 TSEN15 TSEN34 TSEN54 TSFM TSG101 TSHZ1 TSHZ2 TSHZ3 TSKU TSLIG2 TSLIG3B TSLIG3C TSLP TSN TSPAN12
TSPAN15 TSPAN17 TSPAN31 TSPAN33 TSPAN4 TSPOAP1 TSPYL2 TSPYL4 TSR2 TSR3 TSSC4 TSSK6 TSTD1 TSTD2 TTBK2 TTC12 TTC13 TTC14 TTC16 TTC17 TTC19 TTC21B TTC23 TTC24 TTC3
TTC32 TTC33 TTC39C TTC4 TTC41P TTC9 TTC9B TTC9C TTF2 TTI2 TTLL11 TTLL13 TTLL3 TTLL4 TTLL5 TTLL9 TTPAL TTYH1 TTYH2 TTYH3 TUBA1A TUBA1B TUBA1C TUBA4A TUBA4B
TUBB1 TUBB2A TUBB3 TUBB4B TUBB6 TUBD1 TUBE1 TUBG1 TUBG2 TUBGCP2 TUBGCP3 TUBGCP5 TUBGCP6 TUFM TUFT1 TUG1 TULP2 TULP3 TUSC2 TUT1 TUT7 TVP23B TVP23C TVP23C-CDRT4 TWF1
TWF2 TWIST1 TXLNA TXN TXN2 TXNDC11 TXNDC12 TXNDC15 TXNDC16 TXNDC17 TXNDC9 TXNL4B TXNRD1 TYK2 TYMP TYMS TYMSOS TYROBP TYSND1 TYW1 TYW1B TYW3 TYW5 U2AF1L4 U2AF2
U2SURP UACA UAP1 UAP1L1 UBA2 UBA3 UBA52 UBAC1 UBALD1 UBALD2 UBAP1 UBASH3B UBB UBC UBE2B UBE2C UBE2D2 UBE2F UBE2F-SCLY UBE2G1 UBE2G2 UBE2H UBE2I UBE2J1 UBE2J2
UBE2K UBE2M UBE2Q1 UBE2Q2 UBE2Q2P1 UBE2Q2P2 UBE2QL1 UBE2R2 UBE2S UBE2Z UBE3A UBE3B UBE3C UBE3D UBE4B UBFD1 UBIAD1 UBL3 UBL4A UBL7 UBOX5 UBP1 UBQLN1 UBQLN2 UBR1
UBR2 UBR3 UBR7 UBTD1 UBTF UBXN1 UBXN2A UBXN4 UBXN6 UBXN7 UCHL1 UCHL3 UCHL5 UCK2 UCKL1 UCKL1-AS1 UCN2 UEVLD UFD1 UFL1 UFM1 UFSP1 UFSP2 UGCG UGDH
UGGT1 UGP2 UGT2B4 UGT2B7 UIMC1 ULBP1 ULBP2 ULBP3 ULK1 ULK2 ULK3 UMODL1 UNC13D UNC45A UNC50 UNC5C UNK UPF2 UPF3A UPF3B UPP1 UPRT UQCC3 UQCC5 UQCR11
UQCRC1 UQCRH UQCRQ URB1 URB1-DT URB2 URM1 UROD UROS USE1 USF1 USF2 USF3 USO1 USP1 USP10 USP11 USP12 USP13 USP14 USP15 USP16 USP17L2 USP20 USP21
USP22 USP28 USP3 USP30 USP31 USP32 USP34 USP35 USP36 USP37 USP38 USP39 USP40 USP42 USP48 USP49 USP5 USP53 USP6NL USP8 USP9X USPL1 UTP14A UTP18 UTP23
UTP4 UTP6 UVRAG UVSSA UXS1 UXT VAMP1 VAMP2 VAMP3 VAMP4 VAPA VASN VASP VAT1 VAV1 VAX2 VBP1 VCAN VCF1 VCF2 VCL VCP VCPKMT VDAC2 VEGFA
VEGFB VEGFC VEGFD VEPH1 VEZF1 VEZT VGF VILL VIM VIP VIRMA VIT VKORC1 VMA12 VMA22 VMAC VMP1 VNN2 VOPP1 VPS11 VPS13B VPS13C VPS13D VPS18 VPS25
VPS26B VPS26C VPS28 VPS33A VPS35 VPS35L VPS36 VPS37A VPS37D VPS45 VPS4A VPS4B VPS53 VPS54 VPS72 VPS9D1 VRK2 VSIG10 VSIR VSNL1 VSTM2L VSTM4 VSX1 VSX2 VTI1A
VTI1B VTRNA1-1 VTRNA1-3 VTRNA2-1 VWA5A VXN WAC WAPL WARS1 WARS2 WASF1 WASF2 WASF3 WASH2P WASH3P WASH5P WASH7P WASHC1 WASHC2A WASHC2C WASHC3 WASHC4 WASHC5 WASL WBP1
WBP11 WBP1L WBP2 WBP4 WDCP WDFY1 WDFY2 WDFY3 WDFY3-AS2 WDFY4 WDHD1 WDPCP WDR1 WDR11 WDR24 WDR25 WDR26 WDR27 WDR3 WDR31 WDR35 WDR37 WDR38 WDR43 WDR44
WDR45 WDR45B WDR47 WDR48 WDR55 WDR59 WDR5B WDR6 WDR62 WDR7 WDR70 WDR73 WDR74 WDR81 WDR82 WDR83 WDR83OS WDR87 WDR89 WDR90 WDR91 WDTC1 WEE1 WFIKKN1 WFS1
WHAMM WHAMMP2 WHAMMP3 WIPF2 WIPI1 WNK1 WNK4 WNT3 WNT5A WRAP53 WRNIP1 WSB1 WSB2 WTAP WTIP WWTR1 WWTR1-AS1 XAB2 XG XGY2 XIAP XIST XKR9 XPC XPNPEP1
XPO1 XPO5 XPO6 XPO7 XRCC3 XRCC4 XRCC6 XRN1 XRN2 XRRA1 XTBD1 XXYLT1 XYLB XYLT1 YAF2 YAP1 YARS1 YBEY YBX1 YEATS2 YEATS4 YIF1A YIF1B YIPF1 YIPF2
YIPF3 YIPF6 YJU2 YJU2B YKT6 YPEL1 YPEL2 YPEL3 YPEL4 YPEL5 YRDC YTHDC1 YTHDC2 YTHDF2 YWHAE YWHAG YWHAQ YWHAZ YY1 YY1AP1 ZACN ZBED2 ZBED3 ZBED5 ZBP1
ZBTB1 ZBTB10 ZBTB11 ZBTB17 ZBTB18 ZBTB2 ZBTB20 ZBTB25 ZBTB3 ZBTB32 ZBTB34 ZBTB35 ZBTB37 ZBTB4 ZBTB40 ZBTB43 ZBTB45 ZBTB47 ZBTB5 ZBTB7A ZBTB7B ZBTB8B ZC2HC1A ZC2HC1C ZC3H10
ZC3H12A ZC3H12D ZC3H13 ZC3H15 ZC3H3 ZC3H4 ZC3H6 ZC3H7A ZC3H8 ZC3HAV1 ZC3HAV1L ZC3HC1 ZCCHC10 ZCCHC12 ZCCHC14 ZCCHC2 ZCCHC24 ZCCHC3 ZCCHC4 ZCCHC9 ZCWPW1 ZDHHC12 ZDHHC13 ZDHHC17 ZDHHC2
ZDHHC24 ZDHHC4 ZDHHC5 ZDHHC6 ZDHHC7 ZDHHC9 ZEB1 ZEB1-AS1 ZEB2 ZEB2-AS1 ZER1 ZFAND1 ZFAND2A ZFAND2B ZFAND3 ZFAND5 ZFAS1 ZFAT ZFC3H1 ZFP3 ZFP30 ZFP36 ZFP36L1 ZFP36L2 ZFP62
ZFP64 ZFP90 ZFP91 ZFP91-CNTF ZFPL1 ZFPM1 ZFR ZFX ZFYVE1 ZFYVE16 ZFYVE19 ZFYVE21 ZFYVE26 ZGPAT ZGRF1 ZHX1 ZHX1-C8orf76 ZHX2 ZIC1 ZIC3 ZIC5 ZIM2 ZKSCAN2 ZKSCAN5 ZKSCAN8
ZMAT3 ZMAT4 ZMIZ1 ZMPSTE24 ZMYM1 ZMYM2 ZMYM3 ZMYM4 ZMYM5 ZMYND11 ZMYND8 ZNF100 ZNF101 ZNF106 ZNF107 ZNF114 ZNF124 ZNF132 ZNF136 ZNF138 ZNF14 ZNF140 ZNF141 ZNF142 ZNF143
ZNF146 ZNF148 ZNF154 ZNF160 ZNF17 ZNF174 ZNF175 ZNF18 ZNF180 ZNF181 ZNF184 ZNF195 ZNF197 ZNF20 ZNF200 ZNF205 ZNF208 ZNF211 ZNF212 ZNF217 ZNF219 ZNF22 ZNF22-AS1 ZNF223 ZNF23
ZNF232 ZNF234 ZNF235 ZNF236 ZNF25 ZNF250 ZNF251 ZNF253 ZNF254 ZNF256 ZNF257 ZNF263 ZNF264 ZNF267 ZNF271P ZNF273 ZNF274 ZNF276 ZNF277 ZNF28 ZNF280C ZNF281 ZNF282 ZNF286A ZNF286B
ZNF287 ZNF296 ZNF3 ZNF302 ZNF304 ZNF317 ZNF32 ZNF320 ZNF321P ZNF324 ZNF324B ZNF326 ZNF329 ZNF331 ZNF333 ZNF335 ZNF337 ZNF34 ZNF341 ZNF343 ZNF35 ZNF354A ZNF362 ZNF365 ZNF367
ZNF382 ZNF384 ZNF385A ZNF394 ZNF397 ZNF398 ZNF408 ZNF410 ZNF414 ZNF416 ZNF417 ZNF418 ZNF419 ZNF425 ZNF429 ZNF43 ZNF430 ZNF431 ZNF433 ZNF436 ZNF436-AS1 ZNF438 ZNF44 ZNF440 ZNF441
ZNF442 ZNF443 ZNF444 ZNF446 ZNF451 ZNF461 ZNF467 ZNF468 ZNF473CR ZNF474 ZNF48 ZNF486 ZNF487 ZNF488 ZNF490 ZNF491 ZNF492 ZNF493 ZNF497 ZNF500 ZNF503 ZNF503-AS1 ZNF503-AS2 ZNF506 ZNF507
ZNF510 ZNF511 ZNF513 ZNF516 ZNF517 ZNF518A ZNF519 ZNF521 ZNF524 ZNF527 ZNF529 ZNF540 ZNF543 ZNF546 ZNF548 ZNF552 ZNF554 ZNF555 ZNF556 ZNF557 ZNF561 ZNF563 ZNF564 ZNF565 ZNF568
ZNF569 ZNF57 ZNF570 ZNF571 ZNF573 ZNF574 ZNF575 ZNF576 ZNF579 ZNF580 ZNF581 ZNF583 ZNF584 ZNF586 ZNF587 ZNF589 ZNF594 ZNF595 ZNF596 ZNF598 ZNF599 ZNF608 ZNF613 ZNF614 ZNF620
ZNF621 ZNF622 ZNF623 ZNF625 ZNF625-ZNF20 ZNF626 ZNF627 ZNF628 ZNF629 ZNF630 ZNF638 ZNF646 ZNF653 ZNF655 ZNF658 ZNF663P ZNF668 ZNF669 ZNF670 ZNF670-ZNF695 ZNF672 ZNF674 ZNF675 ZNF678 ZNF680
ZNF681 ZNF682 ZNF687 ZNF688 ZNF689 ZNF69 ZNF691 ZNF695 ZNF696 ZNF697 ZNF7 ZNF70 ZNF700 ZNF703 ZNF706 ZNF707 ZNF708 ZNF709 ZNF714 ZNF717 ZNF718 ZNF721 ZNF724 ZNF726 ZNF736
ZNF737 ZNF738 ZNF740 ZNF749 ZNF750 ZNF75A ZNF76 ZNF761 ZNF763 ZNF765 ZNF766 ZNF767P ZNF768 ZNF77 ZNF770 ZNF773 ZNF774 ZNF775 ZNF776 ZNF777 ZNF778 ZNF780A ZNF780B ZNF781 ZNF784
ZNF785 ZNF786 ZNF787 ZNF788P ZNF789 ZNF79 ZNF791 ZNF792 ZNF799 ZNF8 ZNF800 ZNF805 ZNF813 ZNF814 ZNF815P ZNF823 ZNF826P ZNF827 ZNF829 ZNF83 ZNF837 ZNF839 ZNF843 ZNF844 ZNF845
ZNF85 ZNF850 ZNF865 ZNF875 ZNF876P ZNF878 ZNF90 ZNF91 ZNF92 ZNF93 ZNF99 ZNFX1 ZNG1A ZNG1B ZNG1C ZNG1E ZNG1F ZNHIT2 ZNRD2 ZNRF2 ZNRF2P1 ZNRF2P2 ZPR1 ZRANB3 ZRSR2
ZSCAN12 ZSCAN16 ZSCAN20 ZSCAN21 ZSCAN22 ZSCAN23 ZSCAN25 ZSCAN30 ZSCAN31 ZSCAN32 ZSWIM1 ZSWIM2 ZSWIM3 ZSWIM4 ZSWIM6 ZSWIM7 ZSWIM8 ZUP1 ZW10 ZWILCH ZWINT ZYX ZZEF1 ZZZ3

Gene list: PBX3
pre-B-cell leukemia homeobox 3.  (NCBI Entrez Gene Database, 5090)
Link: http://www.ncbi.nlm.nih.gov/gene/5090
